Organism: Homo sapiens
Source: Enrichr library Rummagene signatures
Set type: gene sets mined from supplementary tables of open-access papers
Resource: https://rummagene.com/

Labelled up (750):
A4GALT, ABCA6, ABHD2, ABL1, ACAA2, ACAP3, ACBD3, ACOT4, ACSL1, ACSM3, ACVR1, ACVRL1, ADAM9, ADAMTS16, ADAMTS6, ADAMTSL2, ADARB2, ADGRL3, ADSS2, AGL, AJUBA, AKR7A2, AKR7A3, AKR7L, ALDH1A3,
ALDH3A2, ALKBH3, ALOX15B, ALS2, AMACR, AMER3, ANK2, ANKRD10, ANKRD34C, ANKRD35, AP1S1, AP3D1, AP4B1, APC2, APOL6, AQP8, ARHGEF15, ARL13B, ARMC8, ARNT, ART4, ASAP2, ASPH, ATE1, ATF7IP2,
ATG7, ATP1B2, ATP2B2, ATP6V0A2, ATRN, ATXN7L1, AUH, BCL2L11, BDP1, BECN1, BLM, BLTP3B, BNC2, BPNT2, BTBD10, BTBD7, BTNL9, C1GALT1, C8G, CACNA1E, CALML3, CAMK1, CAPS2, CARS2, CASD1,
CASZ1, CC2D2A, CCDC171, CCDC175, CCDC181, CCDC40, CCDC70, CCDC88B, CCIN, CCKBR, CCL15, CCL23, CCSAP, CD109, CD180, CD34, CEACAM21, CEBPA, CEPT1, CFAP119, CFAP126, CFAP141, CFAP210, CFAP58, CFL2,
CGN, CGRRF1, CHIA, CHST15, CISD1, CLCA2, CLEC4A, CLEC4G, CLK4, CMKLR2, CMTM4, CMYA5, CNDP2, CNNM3, COBLL1, COG4, COL18A1, COL7A1, COL9A3, COPRS, COX10, COX17, COX6B2, CPB2, CPT1A,
CREBZF, CRMP1, CRY1, CSDE1, CSF1, CTDNEP1, CTPS1, CTSG, CUL1, CX3CR1, CYP11B1, CYP11B2, CYP2U1, DCAF6, DCBLD2, DCLK1, DCLRE1C, DCN, DDAH1, DDX25, DEDD2, DEFB123, DEGS1, DEK, DENND5B,
DGCR6, DGCR6L, DHX35, DIAPH2, DIDO1, DKK1, DLG1, DLGAP5, DMKN, DNAH12, DNAH14, DNHD1, DOCK1, DPH5, DPP9, DPY19L3, DPY19L4, DRC4, DRC9, DUSP1, DUSP3, DYNLT5, EDA, EFCAB11, EIF3A,
EIF5B, ELAC1, ELFN2, ELK4, ELMO2, EML4, EPB41L2, EPG5, EPHX4, ERBIN, ESD, EXOC5, FA2H, FABP2, FAM133A, FAM133B, FAM187B, FAM227A, FAM53B, FAM81A, FBXL4, FBXW10, FBXW10B, FER, FGF5,
FGFR3, FHIP2A, FKBP3, FLYWCH2, FOLH1, FOLH1B, FOXL1, FOXQ1, FRAS1, FSIP1, FXR1, FYB1, G6PC2, GABPB1, GABRB1, GALNT10, GALNT7, GALNT9, GBA1, GCLM, GHITM, GIT2, GLRB, GNA13, GNG12,
GNL2, GNL3, GNS, GPALPP1, GPC6, GPR12, GRIN2A, GRIN2B, GRN, GSTM4, GTF2F2, GTPBP1, GYS2, H2BC5, HADHB, HAS3, HCAR2, HCAR3, HDAC2, HELZ, HERC4, HERPUD2, HHIPL2, HIBADH, HIC1,
HJURP, HLA-DQA1, HLA-DQA2, HLF, HMBOX1, HMG20A, HMGB1, HNF1A, HNRNPA2B1, HOXB8, HOXC12, HOXD13, HPRT1, HS2ST1, HSDL2, HSPB7, HYAL1, HYDIN, ICOSLG, IDNK, IFT57, IL13RA1, IL33R, INMT, INPP4B,
INSYN2A, INTS10, INTS4, INTS7, IPMK, IQCK, IQGAP1, ITGAD, ITIH4, JAG2, JAK1, KANK2, KATNAL1, KCNA1, KCNE4, KCNG3, KCNH8, KCNMB2, KCTD7, KDM4C, KHDRBS1, KIF1B, KIF22, KIF26B, KIF4A,
KIF4B, KIF5A, KIR2DL1, KIR2DL2, KIR2DL3, KIR2DL4, KIR2DL5A, KIR2DL5B, KIR2DP1, KIR2DS1, KIR2DS2, KIR2DS3, KIR2DS4, KIR2DS5, KIR3DL1, KIR3DL2, KIR3DL3, KIR3DP1, KIR3DS1, KLHL21, KLHL6, KLK7, KLRG2, KNSTRN, KPNA3,
KRABD5, KRI1, KRT14, KRT25, KRT6A, KRT6B, KRT6C, L3MBTL1, LARP6, LCP1, LDB2, LIMA1, LINGO4, LMBR1, LNPK, LONRF2, LOXL4, LPAR6, LRR1, LRRC28, LRRC31, LRRC4, LRRK2, LYZL1, LYZL2,
MAN2A2, MAOB, MAP1B, MAP4K4, MAST2, MBL2, MCFD2, MDM4, MED18, MEOX1, MFAP3L, MGA, MICAL3, MICU2, MIGA1, MINDY4, MKRN3, MMP13, MMRN1, MOG, MRPL12, MRPL42, MS4A12, MS4A3, MS4A6A,
MS4A6E, MSANTD3-TMEFF1, MSANTD4, MSI2, MST1R, MTMR2, MTOR, MUC6, MYBPH, MYH7B, MYO10, MYO1D, MYO7A, MYO9A, MYOCD, N4BP2L2, NAMPT, NAPEPLD, NAPG, NAT1, NAT2, NCOA6, NCS1, NDC1, NDUFAF6,
NEGR1, NEUROG3, NFAT5, NIPSNAP3A, NIPSNAP3B, NMD3, NMNAT3, NOC3L, NOL4L, NOL7, NPAS3, NPTN, NR1I2, NRAS, NRDE2, NSMF, NSRP1, NTSR1, NUCB1, NUDT8, NWD1, NYX, OGT, OR4N2, OR4N4,
OR4N4C, ORC2, OTUD7A, P2RX7, P2RY12, PADI2, PAIP1, PALM2AKAP2, PALM3, PAM16, PAPLN, PARP11, PARPBP, PASK, PAWR, PCBD2, PCNP, PCSK5, PDE4B, PDE6B, PECAM1, PEG3, PFDN2, PGF, PGK2,
PGR, PHLDA1, PHTF1, PI4K2A, PIK3CB, PIK3R4, PIKFYVE, PITPNA, PITPNB, PIWIL2, PLCB4, PLCD1, PLCL1, PLD2, PLK1, PLPPR5, PLS3, PMCH, PMCHL1, PMCHL2, PML, PNMA2, PNPLA6, POC1A, POLR3A,
POPDC2, PPP1R12B, PPP1R9B, PPP3CB, PPP3R1, PPP4R1, PREB, PRKACB, PROZ, PRUNE2, PSENEN, PSMD2, PTCHD1, PTMA, PTPDC1, PTPRU, PURA, RABL3, RAD1, RAD9A, RAI1, RANBP9, RAP2B, RBBP6, RBM15,
RBM34, RBM4B, RCC1L, RDH5, RETREG3, RFNG, RGL3, RGS2, RIPOR2, RNF112, RNF133, RNF216, RNF6, ROS1, RPAP3, RPS17, RRAGD, RRM2, RRP1B, RSPH3, RTEL1, RTL3, RXRA, RYK, SACM1L,
SAMD15, SBF1, SCLT1, SCML2, SCN2B, SCRT2, SCUBE1, SCYL2, SEC22B, SELENOP, SEMA3C, SEMA5A, SEPSECS, SEPTIN8, SERP1, SERPIND1, SETD3, SGIP1, SGPL1, SH3GL3, SH3RF2, SHARPIN, SHROOM1, SIGLEC15, SIPA1L3,
SKIDA1, SLC12A3, SLC15A2, SLC16A14, SLC25A21, SLC25A48, SLC27A6, SLC30A10, SLC35A4, SLC38A6, SLC39A1, SLC39A11, SLC5A8, SLC7A13, SLIT2, SMG8, SMURF1, SNRPN, SNURF, SOCS2, SOS2, SOSTDC1, SOX14, SP3, SPAAR,
SPICE1, SPPL2C, SPTSSB, SRBD1, SRI, ST7L, ST8SIA3, STAM2, STK17B, STK3, STK32C, STXBP1, STXBP4, SUN1, SYT1, SYT3, SYT7, SYTL2, TAF4B, TANC1, TAPBPL, TARS3, TASOR2, TBCD, TBL1XR1,
TBX18, TCF7L2, TEF, TENM1, TENT2, TEP1, TERT, TET2, TEX12, TGFBR1, THNSL1, THUMPD3, THY1, TICRR, TIFA, TIGAR, TIMELESS, TIMP4, TLCD3A, TLCD4, TLE2, TLR5, TMCO4, TMED2, TMEFF1,
TMEFF2, TMEM102, TMEM125, TMEM130, TMEM134, TMEM145, TMEM181, TMEM250, TMEM26, TMEM64, TMEM65, TNPO3, TOP1, TPH1, TRAF7, TRIM13, TRIM16, TRIM16L, TRIM24, TRIM42, TRIM54, TRMT2B, TRNAU1AP, TRPC6, TRPV3,
TSLP, TSR1, TUBGCP3, TUBGCP5, TUSC1, TUT1, TYW1, TYW1B, TYW3, UBASH3A, UBE2D1, UBXN10, UHRF1, UPK1B, UQCC2, URGCP, USP16, USP17L1, USP17L10, USP17L11, USP17L12, USP17L13, USP17L15, USP17L17, USP17L18,
USP17L19, USP17L2, USP17L20, USP17L21, USP17L22, USP17L24, USP17L25, USP17L26, USP17L27, USP17L28, USP17L29, USP17L3, USP17L30, USP17L4, USP17L5, USP17L6P, USP17L7, USP17L8, UTP20, VEGFD, VEPH1, VPS37A, WDFY2, WDR25, WDR26,
WDR72, WFS1, WNK1, WNT2B, XK, XPNPEP3, XPO7, XTBD1, YTHDC1, ZBED4, ZBP1, ZBTB12, ZBTB38, ZBTB41, ZBTB5, ZCCHC7, ZFP28, ZFP41, ZFX, ZMAT4, ZNF117, ZNF12, ZNF189, ZNF235, ZNF266,
ZNF277, ZNF281, ZNF334, ZNF354C, ZNF383, ZNF445, ZNF462, ZNF490, ZNF518A, ZNF561, ZNF562, ZNF592, ZNF595, ZNF708, ZNF716, ZNF718, ZNF726, ZNF728, ZNF732, ZNF764, ZNF880, ZNF90, ZPR1, ZSWIM8, ZUP1

Gene list: PMC8194991-s5 Gse24519 Mi bbab197.xls-UP-Gene Symbol
Study: PMC8194991, GSE24519
